Organism: Homo sapiens
Source: Harmonizome dataset DISEASES Text-mining Gene-Disease Association Evidence Scores 2025
Set type: disease
Association: gene-disease associations from automated text-mining of biomedical literature
Measurement: association by text-mining

Genes (131):
ALDH4A1 PRODH ALDH6A1 PNPO DGCR6 ALDH3A2 PLPBP ALDH9A1 DGCR6L ALDH7A1 ALDH18A1 ALDH3B1 PYCR3 PYCR2 ALDH2 PYCR1 ALDH1B1 ALDH16A1 MRPL40 SLC6A7 ALDH5A1 OAT ALDH3A1 COMT ALDH1A3
ALDH1A1 ALDH1L1 ETFDH PEPD UFD1 ALDH3B2 PIGV SUOX ALDH1L2 ALDH8A1 DGCR2 ZDHHC8 ADSL ALPL PPTC7 CPS1 SLC25A1 ALDH1A2 ACAD8 SLC6A17 NADK2 IVD GLUD2 PRODH2 TANGO2
LMAN2L SLC25A22 MAT1A HMGCL SCARF2 GNB1L ACADS SLC7A9 GP1BB CLUH LRTOMT SLC6A19 PARS2 CIRSR QDPR MOCS2 HIRA GTSF1 DDC AASS GLDC TBX1 BTD PLCD4 SLC1A3
BCKDHB TBCK RIMBP3B SLC6A20 DCAF11 SLC26A8 OPLAH CRKL ATXN1L ACY1 ABAT SLC6A9 SLC3A1 SNAP29 PIPOX PCCA MED15 SLC36A4 HSD17B10 GRIK3 DMGDH GAMT SLC36A1 BCKDHA PCCB
ECI1 AHCY ZNF74 FLAD1 LZTR1 GCSH DGCR8 SLC25A15 SLC25A2 TXNRD2 TIMM50 HGD SLC25A13 IFFO2 GLUL RIMBP3C SLC1A1 SLC7A7 UQCRQ GAD1 TRMT2A BCO2 SLC25A16 OTC ASL
FH SLC1A2 KMO DECR1 UQCRB PDP2

Set: Hyperprolinemia
An increased concentration of proline in the blood. (Human Phenotype Ontology, HP_0008358)
